Compounds and their targets, Probes & Drugs
Organism: Homo sapiens
Each line gives the genes, then the name.

CYP19A1 (biochemical pActivity 7.1); CYP11B2 (cellular pActivity 7.96); CYP11B1 (cellular pActivity 8.15) -> PD181026
CYP19A1 (biochemical pActivity 7.13) -> PD179044
CYP19A1 (biochemical pActivity 7.15) -> LY43578
CYP19A1 (biochemical pActivity 7.15); CYP11B1 (cellular pActivity 7.92); CYP11B2 (cellular pActivity 7.55) -> PD181029
CYP19A1 (biochemical pActivity 7.16) -> PD182137
CYP19A1 (biochemical pActivity 7.21) -> Leflutrozole
CYP19A1 (biochemical pActivity 7.21) -> BAS 12378719
CYP19A1 (biochemical pActivity 7.22); CYP17A1 (biochemical pActivity 4.87) -> N-4-Nitrobenzyl imidazole
CYP19A1 (biochemical pActivity 7.25) -> NSC-666292
CYP19A1 (biochemical pActivity 7.26) -> LUDARTIN
CYP19A1 (biochemical pActivity 7.28) -> PD182224
CYP19A1 (biochemical pActivity 7.32) -> PD242739
CYP19A1 (biochemical pActivity 7.35); CYP11B2 (cellular pActivity 7.02); CYP11B1 (cellular pActivity 6.73) -> PD181027
CYP19A1 (biochemical pActivity 7.36) -> NSC-12999
CYP19A1 (biochemical pActivity 7.4) -> PD182221
CYP19A1 (biochemical pActivity 7.4) -> PD182223
CYP19A1 (biochemical pActivity 7.57) -> NSC-683634
CYP19A1 (biochemical pActivity 7.57); CYP11B2 (cellular pActivity 7.03); CYP11B1 (cellular pActivity 7.58) -> PD182469
CYP19A1 (biochemical pActivity 7.58) -> LY-183648
CYP19A1 (biochemical pActivity 7.6) -> PD076327
CYP19A1 (biochemical pActivity 7.62) -> LY-113174
CYP19A1 (biochemical pActivity 7.7) -> PD183433
CYP19A1 (biochemical pActivity 7.77); CYP11B2 (cellular pActivity 7.36); CYP11B1 (cellular pActivity 7.82) -> PD182228
CYP19A1 (biochemical pActivity 7.78) -> PD182222
CYP19A1 (biochemical pActivity 7.82) -> DEHYDROLEUCODIN
CYP19A1 (biochemical pActivity 7.82); CYP11B1 (cellular pActivity 6.85); CYP11B2 (cellular pActivity 7.92) -> PD178983
CYP19A1 (biochemical pActivity 7.9) -> NSC-289311
CYP19A1 (biochemical pActivity 7.92) -> NSC-368272
CYP19A1 (biochemical pActivity 7.93) -> PD179011
CYP19A1 (biochemical pActivity 8.13); CYP11B1 (cellular pActivity 7.08); CYP11B2 (cellular pActivity 7.08) -> S-FADROZOLE
CYP19A1 (biochemical pActivity 8.15) -> PD179261
CYP19A1 (biochemical pActivity 8.25) -> PD179012
CYP19A1 (biochemical pActivity 8.28); CYP11B1 (biochemical pActivity 6.6); CYP17A1 (biochemical pActivity 6.32) -> PD082397
CYP19A1 (biochemical pActivity 8.4) -> PD182227
CYP19A1 (biochemical pActivity 8.46) -> CGS-18320B
CYP19A1 (biochemical pActivity 8.4; cellular pActivity 8.86) -> VOROZOLE
CYP19A1 (biochemical pActivity 8.5); P4HB (biochemical pActivity 6.17) -> NSC-368280
CYP19A1 (biochemical pActivity 8.51); CYP17A1 (biochemical pActivity 5.67); CYP11B1 (biochemical pActivity 6.0) -> PD081963
CYP19A1 (biochemical pActivity 8.7) -> PD179283
CYP19A1 (biochemical pActivity 8.85; cellular pActivity 8.59) -> VOROZOLE
